muscle fiber development (GO:0048747)
Drosophila melanogaster, FlyEnrichr library GO Biological Process 2018

Set type: genes annotated to a Gene Ontology biological process

Genes (12):
- aop (anterior open)
- br (broad)
- ens (ensconsin)
- htl (heartless)
- Khc (Kinesin heavy chain)
- Mef2 (Myocyte enhancer factor 2)
- pnt (pointed)
- Rac1 (Rac1)
- sty (sprouty)
- tn (thin)
- twi (twist)
- wap (wings apart)
